Organism: Homo sapiens
Source: Harmonizome dataset COMPARTMENTS Text-mining Protein Localization Evidence Scores 2025
Set type: cellular component
Association: protein-cellular component associations from automated text-mining of biomedical literature
Measurement: association by text-mining

Genes (706):
PGK2, GK2, GK, PEX11A, LMLN, PEX5, GAPDH, UMPS, PEX19, TPI1, PEX13, PEX16, PEX7, PGK1, PEX10, RBKS, CBARP, PEX12, APRT, PHGDH, GMPR, MVK, POLR2L, PEX6, PXMP2,
PKM, H6PD, HPRT1, PEX5L, ZFP3, TKT, PHKA2, PADI2, GNPDA2, TKTL2, GNPAT, SLC19A2, ALDH4A1, TKTL1, UBL4A, SLC25A21, PPA1, PEX3, IMPDH2, GNPDA1, ERV3-1, ARG2, ERVFRD-1, LDLR, PEX14,
PEX2, ACOT12, HSPA4, TALDO1, CRABP2, SLC6A1, CYP51A1, SLC6A13, SRMS, MOCS2, ERVW-1, ANKMY1, TINAGL1, GYG2, AMDHD2, GMPS, ADSL, TAC4, PRODH, ACO2, RBP7, RPIA, ACO1, ATAT1, EIF4E3,
PCNX4, FDPS, GAPDHS, MDH2, GYG1, UPP2, ADSS2, GABARAPL2, PFKM, SLPI, TXK, AGPS, GABARAPL1, FDFT1, ACOX1, GDA, ACSS1, PEX11B, ABCD2, ACSS2, DHODH, RBM27, IDH2, RBM6, PRUNE1,
CS, LAP3, CEPT1, GALK1, GPT, SLC6A12, HADHB, EHHADH, KLK15, LOC102724560, PFKFB2, GALE, UPP1, ATAD1, GCAT, HAGH, HMGCR, ECI1, ECHS1, PFKL, AMDHD1, ACOD1, ACAA1, IDH1, SLC6A11,
FBF1, AMPD2, AMPD3, DNAH8, IPMK, SPATA31A7, DBI, HOOK3, GALM, MTAP, MND1, PXMP4, IMPDH1, ABCD3, CTDP1, CTSL, GK5, SPAG6, PCK2, PTGER1, MSMB, TAMALIN, CYB5R4, MTCH1, XYLB,
GLO1, AMPD1, APOL1, EIF4G3, GNPNAT1, TXN2, SERP2, PEX26, CDIPT, ACBD4, MGAM2, GLYATL1, ABCD1, PEX11G, POU2F3, MYCBPAP, RAI1, MAP4K2, ZNF260, HOOK2, PFKP, NMT1, DHPS, PTGER3, ATG12,
ENOPH1, LVRN, PHYH, UCK1, CTPS1, SPSB2, CYB5R5, FAR2, MYC, ATG5, GLYCTK, CALR, ACP6, POLI, PXDNL, PXDN, AUH, HSPA9, UCKL1, UGP2, TBL1X, UPRT, MTCH2, ZFP2, AGXT,
OGDHL, FBP1, GFPT2, CYB5R2, SLC25A37, PYGL, ACCS, IDI2, STBD1, SLC25A40, SERPINH1, OGDH, ABCB5, MVD, ACBD5, ATG10, PGLS, BNIP1, HAL, TIMM17A, HPR, LINS1, CYB5R1, ALDH3A2, ADCY10,
TYRP1, HSP90AA1, COASY, TIMM8A, HSP90AB1, LDHD, UFM1, SC5D, GAR1, TIMM50, DECR2, HSD17B4, R3HCC1L, MPC2, CALML3, TK2, MDP1, CALM3, ZFP1, PCYT2, CYB5R3, ACAA2, CALML4, CALML6, PAQR7,
TFRC, CALML5, FCSK, AQP2, NMT2, IFNG, MASP1, SOAT1, H2BC21, CTSB, SLC35B3, DNAJB1, SEC16B, KCNIP4, SQLE, EEF2, EEF1A1, NUDT2, DNAJC11, CD4, NME6, CYCS, ATG7, NME3, GFPT1,
PNKD, PDXK, ADAM7, CAMK4, MAPK1, FAR1, DHX9, ATG3, DHFR, ZRSR2, PADI6, PYGM, PYGB, DNM1L, HMGCS1, IVD, NUDT7, PADI3, EXOSC9, PKLR, PPP1R3D, PAOX, MRPS23, G6PC1, AGMO,
PFKFB4, SBDS, L2HGDH, AGL, PFKFB3, PFAS, SNRPD3, HKDC1, PMVK, SPEF1, ISYNA1, H4C7, PRPS2, GGPS1, NTF4, SLC25A17, PRDX2, PRDM8, RPEL1, PUM3, RPAP2, NME2, IL10, CLYBL, GLRX,
H4C15, PTS, PFKFB1, APIP, CDA, UCK2, TNF, NME5, PABPC1, RBM42, DAO, ENO1, TIMM9, CAMK2G, PDHX, ACSL6, DNTTIP2, ZC3H12D, LDHC, SHMT1, MCEE, GPD2, PCYT1B, GRID2, ACSL1,
NBEA, IDI1, SERPINA7, ECI2, POLR2I, PRPS1L1, SPTLC1, VPS4A, PHKB, PLG, EEF1A2, RAB5A, NHLRC1, EIF5AL1, UBP1, PABPN1, NTSR1, TTC1, PPIP5K1, LONP2, SHMT2, CNOT1, VCP, TUB, SPO11,
GPHRA, DCTD, IFT172, POLR2K, HCFC2, CD8A, AKR1C3, CPSF3, DNAJB12, SMPD2, NSFL1C, EIF4A1, SP100, AGMAT, ASPSCR1, RPE, PGM3, H2BK1, PSPC1, GPD1, H2BC12L, H2BW1, H2BW2, DLC1, H2BC13,
SASS6, H2BC18, H2BC14, H2BC26, H2BC9, H2BC17, ACOX3, H2BC15, KCNK3, STIP1, EIF4E, H2BC3, H2BC11, GET3, H2BC12, CD302, ZBTB22, IPPK, PTPN1, SLCO6A1, LIAS, H2AC20, H2BC1, H2BC4, PCK1,
SEC61A1, H2AC19, DECR1, TYSND1, OXSM, URM1, ATP12A, ATP4A, H2BC5, MGLL, CRYZ, IL4, APEX1, UBA1, PGM2, FIS1, VDAC1, ALDOB, SLC11A1, GSR, MTOR, PYCR1, TIMM10, UQCRFS1, PRDX5,
SELENOI, TOP1, VPS72, MTARC2, CNOT9, HSPA5, AGFG1, GDPGP1, TBPL1, ZFAND6, ZFR2, CHIT1, GTF2F2, PAICS, LAMP1, PITRM1, SPTLC3, GUK1, CLTCL1, ATIC, ADA, AQP12A, MGAM, PRRT1, AK1,
MRPS5, SLC38A3, MPG, CYB5B, FECH, ACP3, LRBA, CDK12, SEC63, ADA2, SPTLC2, AHCY, UBA5, MPV17, ASL, DUSP11, OAT, LSM7, SH3D19, PLPP6, CYB5A, PABPC3, GOLPH3, HADHA, RPS8,
PPTC7, DHFR2, G6PC3, GPX3, SLC2A5, G6PC2, UFSP2, AOC2, CNOT10, CHIA, EEF1B2, TMSB10, NTSR2, SLC2A2, CCNL2, GPX6, ST8SIA4, CLTC, GPX8, GPX5, MYLK, GABARAP, GPX7, PMPCA, TAMM41,
PPP1R3C, MRPL13, GPX2, STX16, COLEC12, CHKB, UFC1, UAP1, GSX1, PROK2, BAAT, TOMM22, PPP1R3E, TMEM135, SLC7A3, MIOX, TOP1MT, F5, NANOS2, UBE2D1, SNRNP40, IMPA1, GLIS2, GTF2F1, SLC46A1,
HNRNPC, THOP1, MAP1LC3B2, ENTPD3, C3, SNRPD2, POLK, PRKACG, SHPK, GSTK1, PRKCA, PRKACB, COPE, ENTPD8, LTF, RAB11A, CTSS, PTBP3, EEF1AKMT1, MTRR, CSE1L, ANXA5, RPP25L, INS, UGGT1,
CYBB, PIK3C3, AQP3, HAVCR2, RPS9, AKT1, NAGA, DTYMK, MPC1L, ASAP1, AARSD1, RPL36, EPN3, S100A9, DERA, CLSTN1, PRDX1, BIK, SRP54, ASS1, ACADS, PSME3IP1, PPIL2, SEC13, RAB5B,
EPN2, PPY, PIK3CB, GART, GBE1, ACOX2, SRC, PIK3CG, UCN, B4GALNT2, PYDC1, ESCO2, DNM1, PEMT, HADH, PCSK4, CPOX, IL2, PDSS1, SUCLG1, PRAC1, AGO1, WIPI1, FAF2, PIK3CA,
RAB18, RPLP2, HSP90B1, SF1, PDHB, DNAJC21, LGALS3, NSMCE3, TLR2, ESCO1, POLR2D, CFAP43, XPO1, MAVS, GFER, SIRT2, CD55, CKMT2, CKMT1B, SIRT1, GLUL, MTHFD1, ADSS1, IFT52, CKB,
NAPG, TCP1, VSIG2, ALDH7A1, HSPB6, WIPI2, GPX4, CKM, CHKA, PCDHGA5, COX11, PPP4C, PDP2, VPS4B, SEC62, ERI2, SLC27A2, IFT22, BMP7, TKFC, PCYT1A, FKBP1C, TYMS, LGALS3BP, MUTYH,
TGFB1, LAMP2, MORN1, PCDHB16, MBL2, IL6, CTXN1, LILRB1, QDPR, COMTD1, LOC112694756, ADGRL3, GXYLT2, UBE2D2, TOMM40, NAA16, ACSL5, NTM, H3-4, MB, CTRB2, UGDH, LDHAL6A, KIFAP3, CTRL,
PPM1A, CTRB1, ZFR, FBL, ABCD4, ASAP2

Set: Glycosome
A membrane-bounded organelle found in organisms from the order Kinetoplastida that houses the enzymes of glycolysis. (Gene Ontology, GO_0020015)
Link: http://amigo.geneontology.org/amigo/term/GO:0020015
